# hsa-miR-3943

Organism: Homo sapiens
Source: Harmonizome dataset TargetScan Predicted Conserved microRNA Targets
Set type: microRNA
Association: target gene-microRNA associations predicted using conserved miRNA seed sequences
Measurement: association by computational motif search

Genes (90):
TOM1L2, PIP4K2A, PCDH7, PEA15, ATRN, ELAVL2, LRCH4, PTP4A1, ACSL3, PDGFB, FZD5, CD82, SMG1, TNRC6B, CUX1, MRPL50, USP27X, RBBP4, ASIC2, UBAP2L, APPBP2, ZNF618, RNF121, SYT12, LIM2,
MMP14, DTX2, SKA2, HOXA11, LZTS2, TMEM150A, ESRRA, SCAMP5, UPF2, PKP1, TNFRSF12A, FBXO24, CDC42SE1, CAMSAP3, KPNA4, ZNF706, FAM3A, PTPRU, RNF44, EBF4, BCL2, RNF40, SEC61A1, SHB, THRA,
FGFR1, CD248, DDIT4, CIC, NIT1, PHOX2B, KPNA6, ITCH, CAMK2G, PER3, CORO7, KDM5A, B3GAT3, E2F1, WSCD2, ZNF385A, CAMKK1, HCN2, PDZD4, APLNR, SYNGAP1, SIPA1L3, KIF1C, SUN2, ELAVL3,
NXPH3, SOX12, MED29, SLF2, TRAPPC14, MEX3A, RNF222, MED1, GRIK3, PTGIS, FOXP4, ANKRD52, RIMS4, PPARGC1B, TNNI1

Link: http://www.targetscan.org/cgi-bin/targetscan/vert_70/targetscan.cgi?mirg=hsa-miR-3943
